# DDX23

Organism: Homo sapiens
Source: Harmonizome dataset Pathway Commons Protein-Protein Interactions
Set type: interacting protein
Association: protein-protein associations from low-throughput or high-throughput protein-protein interaction data
Measurement: association by data aggregation

DEAD (Asp-Glu-Ala-Asp) box polypeptide 23. This gene encodes a member of the DEAD box protein family. DEAD box proteins, characterized by the conserved motif Asp-Glu-Ala-Asp (DEAD), are putative RNA helicases. They are implicated in a number of cellular processes involving alteration of RNA secondary structure, such as translation initiation, nuclear and mitochondrial splicing, and ribosome and spliceosome assembly. Based on their distribution patterns, some members of this family are believed to be involved in embryogenesis, spermatogenesis, and cellular growth and division. The protein encoded by this gene is a component of the U5 snRNP complex; it may facilitate conformational changes in the spliceosome during nuclear pre-mRNA splicing. An alternatively spliced transcript variant has been found for this gene, but its biological validity has not been determined. [provided by RefSeq, Jul 2008] (NCBI Entrez Gene Database, 9416)

Genes (924):
AAR2, ABCF1, ABCF2, ABCF3, ACIN1, ACLY, ACOT9, ACTB, ACTL6A, ACTR1A, ACTR2, ADNP, AFG2A, AFG2B, AGBL1, AHNAK, AIFM1, AIMP1, AIMP2, AKAP1, AKAP8, ALYREF, ANAPC1, ANLN, ANXA2,
ANXA7, AP1B1, AP3B1, APBB1IP, API5, AQR, ARAP1, ARCN1, ARF4, ARF5, ARFGEF2, ARHGEF1, ARHGEF2, ARID1A, ASPH, ATAD3A, ATM, ATP5F1C, ATP5F1D, ATP5PB, ATP5PD, ATR, ATRX, AURKA, AURKB,
BABAM1, BAZ1A, BCAS2, BCL7C, BCLAF1, BLM, BRD8, BRIX1, BTAF1, BUB1, BUB1B, BUB3, BYSL, BZW1, BZW2, C19orf53, C1QBP, C9orf78, CAND1, CAPG, CAPRIN1, CAPZA1, CAVIN1, CAVIN3, CCAR1,
CCDC12, CCDC86, CCNB1, CCNT1, CCT2, CCT3, CCT4, CCT5, CCT6A, CCT7, CCT8, CD2BP2, CDC16, CDC23, CDC27, CDC42, CDC5L, CDC73, CDK1, CDK12, CDK2AP1, CDK3, CDK9, CDKN2AIP, CELF1,
CHCHD1, CHD1L, CHD3, CHD4, CHD7, CHD8, CHEK1, CHERP, CHLSN, CHTF18, CIRBP, CKAP4, CKAP5, CLP1, CNOT1, COL17A1, COLGALT1, COPA, COPB1, COPB2, COPG1, COPG2, COPRS, COPS3, COPS5,
COPS6, CPNE3, CPSF1, CPSF2, CPSF3, CPSF4, CPSF6, CPSF7, CPT1A, CRNKL1, CRYBG1, CSDE1, CSE1L, CSK, CSTF1, CSTF3, CTNNA1, CTTN, CUL1, CWC15, DAP3, DARS1, DAZAP1, DBR1, DCTN1,
DCTN2, DDB1, DDOST, DDRGK1, DDX1, DDX17, DDX18, DDX19A, DDX19B, DDX21, DDX24, DDX27, DDX39A, DDX39B, DDX3X, DDX41, DDX42, DDX46, DDX47, DDX5, DDX50, DDX54, DDX56, DDX6, DEPDC7,
DHX15, DHX16, DHX35, DHX38, DHX8, DHX9, DIAPH1, DIAPH3, DIDO1, DIS3, DKC1, DMAP1, DNAJA1, DNAJC13, DNM1L, DNM2, DOCK1, DOCK2, DPF2, DPY30, DRG1, DSP, DYNC1H1, DYNC1LI2, EAPP,
EBNA1BP2, ECD, EEF1A1, EEF1B2, EEF1D, EEF1G, EEFSEC, EFTUD2, EHD1, EHD4, EHHADH, EIF2S1, EIF2S2, EIF2S3, EIF3A, EIF3B, EIF3C, EIF3D, EIF3E, EIF3F, EIF3G, EIF3H, EIF3I, EIF3K, EIF3L,
EIF3M, EIF4A1, EIF4A3, EIF4B, EIF4G1, EIF4G2, EIF4H, EIF5B, ELAVL1, EMG1, ENAH, EPPK1, EPRS1, EPS8L2, ERG, ESF1, ETF1, ETV6, EWSR1, EXOC1, EXOC2, EXOC3, EXOC4, EXOC5, EXOC7,
EXOSC10, EXOSC4, EXOSC5, EXOSC6, FAM120A, FANCI, FAR1, FASN, FASTKD2, FBL, FEN1, FERMT1, FGFBP1, FHOD1, FIP1L1, FMR1, FUBP1, FUBP3, FUS, FXR1, FYTTD1, G3BP1, G3BP2, GAR1, GATAD2A,
GATAD2B, GCN1, GEMIN4, GEMIN5, GNA14, GNL3, GPHN, GRWD1, GSDME, GSPT1, GTF2I, GTF3C1, GTF3C2, GTF3C3, GTF3C4, GTPBP10, GTPBP4, GULP1, H1-1, H1-10, H1-2, H1-3, H1-5, H4C6, HACD3,
HADHA, HADHB, HBS1L, HDAC1, HDAC2, HDLBP, HELLS, HIP1R, HIRA, HLTF, HNF4A, HNRNPA0, HNRNPA1, HNRNPA2B1, HNRNPA3, HNRNPAB, HNRNPC, HNRNPD, HNRNPDL, HNRNPF, HNRNPH1, HNRNPK, HNRNPL, HNRNPM, HNRNPR,
HNRNPU, HNRNPUL2, HPSE, HSD17B4, HSP90AA1, HSP90AB1, HSP90B1, HSPA12A, HSPA1B, HSPA5, HSPA8, HSPA9, HSPB1, HSPD1, HTATSF1, IARS1, IFI16, IGF2BP2, IGF2BP3, IK, ILF2, ILF3, ILK, IMP3, IMPDH2,
INTS1, INTS12, INTS13, INTS3, IPO5, IPO9, IQGAP1, ISY1, KARS1, KCTD12, KDM1A, KDM5B, KHDRBS1, KHSRP, KIF11, KIF21A, KIF27, KIF2C, KIF4A, KIFBP, KMT2D, KPNA1, KPNA2, KPNB1, KTI12,
LAD1, LARP1, LARP4, LARS1, LDLRAP1, LIG3, LIMS1, LMNA, LRPPRC, LRRC40, LRRC47, LRRC59, LRWD1, LSM2, LSM4, LSM6, LSM7, LUC7L2, MAD1L1, MAGED2, MAP2K2, MAP2K3, MAP2K7, MAP4, MAPK12,
MARK2, MARS1, MATR3, MBD3, MCM3, MCM4, MCM5, MDN1, ME2, MED1, MED4, MEPCE, METTL13, MGME1, MICU1, MKI67, MLH1, MLKL, MOGS, MORF4L1, MORF4L2, MRE11, MRM1, MRM3, MRPL11,
MRPL12, MRPL48, MRPL9, MRPS14, MRPS16, MRPS18B, MRPS18C, MRPS2, MRPS23, MRPS27, MRPS28, MRPS31, MRPS34, MRPS35, MRPS7, MRPS9, MSH2, MSH6, MTA2, MTDH, MTFMT, MTREX, MVP, MYBBP1A, MYH9,
MYO15B, N4BP2L2, NAA38, NACC1, NAT10, NBN, NCAPD2, NCAPD3, NCAPG, NCAPH, NCDN, NCOR1, NCOR2, NDC80, NELFB, NELFCD, NELFE, NFIC, NIBAN2, NIPBL, NOA1, NOC3L, NOLC1, NONO, NOP14,
NOP16, NOP2, NOP53, NOP56, NOP9, NPM1, NR2C2, NR2F2, NR2F6, NSF, NSUN2, NSUN5, NUCLEOLIN, NUDC, NUDT21, NUF2, NUP153, NUP155, NUP37, NUSAP1, OLA1, ORC2, ORC3, OTUB1, OXSR1,
PA2G4, PABPC1, PABPN1, PAK1, PAK4, PARP1, PARP4, PARVA, PARVB, PAXBP1, PAXIP1, PBRM1, PCBP1, PCBP2, PCF11, PDCD6IP, PDLIM7, PELP1, PES1, PFDN1, PFDN4, PFDN5, PFDN6, PFKL, PFKM,
PFKP, PHF5A, PHGDH, PIAS1, PICALM, PIK3R4, PKN2, PKP3, PLEC, PLK1, PLOD3, PLRG1, PNN, PNPLA6, POGZ, POLD1, POLDIP3, POLE, POLR1A, POLR1C, POLR1G, POLR2A, POLR2B, POLR2C, POLR2D,
POLR2E, POLR2H, POLR2I, POLR3C, POP1, PPIE, PPIG, PPIH, PPIL1, PPP1CA, PPP1R10, PPP2R1A, PPP2R1B, PRKAG1, PRKDC, PRMT1, PRP4K, PRPF19, PRPF3, PRPF31, PRPF4, PRPF40A, PRPF6, PRPF8, PRRC2C,
PSMC1, PSMC2, PSMC3, PSMC4, PSMC5, PSMC6, PSMD1, PSMD11, PSMD12, PSMD13, PSMD2, PSMD3, PSPC1, PTBP1, PTBP3, PTCD3, PTRH2, PUF60, PUM2, PURA, PUS1, PWP1, PYCR3, QARS, RACGAP1,
RAD18, RAD21, RAD50, RAE1, RALY, RANBP2, RANGAP1, RARS1, RARS2, RBBP4, RBBP5, RBBP7, RBM10, RBM14, RBM15, RBM17, RBM19, RBM26, RBM27, RBM3, RBM39, RBM4, RBM42, RBM45, RBMX,
RCOR1, RECQL, RFC2, RFC3, RFC4, RFC5, RIF1, RING1, RIOK1, RNF2, RNPS1, ROCK2, RPA1, RPA2, RPA3, RPL10, RPL12, RPL13, RPL15, RPL17, RPL18, RPL19, RPL21, RPL22, RPL22L1,
RPL23, RPL23A, RPL24, RPL26, RPL26L1, RPL27, RPL27A, RPL3, RPL31, RPL32, RPL35, RPL36, RPL36A, RPL38, RPL4, RPL5, RPL6, RPL7, RPL7A, RPL8, RPLP0, RPLP1, RPLP2, RPN1, RPS10,
RPS11, RPS12, RPS13, RPS14, RPS15, RPS15A, RPS17, RPS18, RPS19, RPS2, RPS23, RPS24, RPS25, RPS26, RPS27, RPS28, RPS29, RPS3, RPS3A, RPS4X, RPS6, RPS6KA4, RPS6KB2, RPS7, RPS8,
RPS9, RPSA, RRP12, RRP8, RRS1, RSL1D1, RSRC1, RTCA, RTCB, RTRAF, RUVBL1, RUVBL2, S100A10, SART1, SCYL2, SEC23B, SEC31B, SEH1L, SEPTIN7, SEPTIN9, SERBP1, SETX, SF3A1, SF3A2, SF3A3,
SF3B1, SF3B2, SF3B3, SF3B4, SF3B5, SFPQ, SGPL1, SHMT2, SHOC2, SHROOM3, SIRT7, SLC1A3, SLC25A3, SLC3A2, SLIRP, SLTM, SMARCA2, SMARCA5, SMARCAD1, SMARCB1, SMARCC1, SMARCC2, SMARCD1, SMARCE1, SMC1A,
SMC2, SMC3, SMC4, SMCHD1, SMN2, SND1, SNRNP200, SNRNP27, SNRNP40, SNRNP70, SNRPA1, SNRPB, SNRPB2, SNRPC, SNRPD1, SNRPD2, SNRPD3, SNRPE, SNRPF, SNRPG, SNU13, SNUPN, SNW1, SOX15, SPATS2L,
SPTAN1, SPTBN1, SQSTM1, SRP14, SRP19, SRP54, SRP68, SRP72, SRP9, SRPRA, SRPRB, SRRM1, SRRM2, SRSF1, SRSF11, SRSF2, SRSF3, SRSF4, SRSF5, SRSF6, SRSF7, SSBP1, STAG1, STAU1, STRAP,
SUB1, SUGT1, SUMO1, SUMO2, SUPV3L1, SUZ12, SYF2, SYMPK, SYNCRIP, SYNE1, TAF12, TAF15, TAF9, TAOK1, TARDBP, TBL1XR1, TCOF1, TCP1, TDRD5, TECR, TERF1, TERF2IP, TFAM, TFB2M, TFIP11,
THBS1, THOC1, THOC2, THOC5, THRAP3, TIAL1, TJP1, TLN1, TMEM109, TMEM214, TMPO, TOP1, TOP2A, TOX4, TP53, TP63, TP73, TRAP1, TRIM28, TRIM29, TRIP12, TRIP13, TRMT10C, TRMT112, TRMT6,
TRMT61A, TRUB1, TSG101, TSLIG3B, TSR1, TSR2, TSSC4, TTC27, TTK, TUBA3E, TUBA4A, TUBB, TUBB1, TUBB3, TUBB4B, TUBG1, TUBGCP2, TUBGCP3, TUFM, TUT1, TWF1, TXNL4A, U2AF1, U2AF2, U2SURP,
UBA5, UBA52, UBC, UBE2M, UBE2N, UBE2Q1, UBL4A, UCHL5, UFL1, UNC45A, UPF1, UPF2, USP10, USP39, USP48, USP7, UTP14A, UTP3, VASP, VBP1, VIM, VPS33B, VRK1, WAPL, WBP4,
WDR18, WDR33, WDR5, WIZ, XAB2, XPO6, XRCC5, XRCC6, XRN2, YBX3, YTHDC2, YY1, ZC3H11A, ZC3H15, ZC3H4, ZC3HAV1, ZCCHC3, ZCCHC8, ZFP91, ZFR, ZNF326, ZNF638, ZNHIT2, ZRANB2

Link: http://www.ncbi.nlm.nih.gov/gene/9416
